SLR20
Homo sapiens, Harmonizome dataset CCLE Cell Line Gene CNV Profiles

cell line derived from kidney (Cancer Cell Line Encyclopedia)

Set type: cell line
Association: gene-cell line associations by copy number variation of gene across cell lines
Measurement: copy number variation by microarray

High copy number (456):
TCAF2, RTBDN, MAST1, NPIPB3, LOC100190986, SMG1P3, SLC7A5P2, ZKSCAN2, LOC613037, CORO1A, ZNF791, SNORD41, FBXW9, WDR83OS, WDR83, DHPS, MAN2B1, TNPO2, GET3, TRIR, LYRM1, THUMPD1, IL21R-AS1, GTF3C1, IL4R,
IL21R, GP2, UMOD, PDILT, AQP8, LCMT1-AS2, LOC554206, LCMT1, SLC7A5P1, SPN, QPRT, GSG1L, JUNB, BEST2, HOOK2, RNASEH2A, PRDX2, IGSF6, METTL9, BCL7C, MIR762, CTF1, FBXL19-AS1, ORAI3, MIR4519,
FBXL19, CHP2, ERN2, PLK1, DCTN5, UBFD1, NDUFAB1, PALB2, COG7, GGA2, EARS2, ALDOA, FIMP1, TLCD3B, DOC2A, HIRIP3, INO80E, TAOK2, TMEM219, C16orf54, PRSS53, ZNF646, VKORC1, ZNF668, FLJ21408,
LOC100862671, STX4, TUFM, MIR4721, LOC730183, RBBP6, STX1B, HSD3B7, ARHGAP17, SETD1A, TGFB1I1, SLC5A2, ITGAD, ZNF843, COX6A2, ARMC5, SMG1P5, TRIM72, PYCARD, PRSS36, KAT8, FUS, PRSS8, PYDC1, BCKDK,
ITGAX, ITGAM, ZNF267, ZP2, LDAF1, CRYM, ABCA15P, ANKS4B, DNAH3, KRABD5, RUSF1, YBX3P1, CLUHP3, AHSP, DCUN1D3, LOC81691, CD2BP2, KDM8, NSMCE1, PRRT2, ZG16, MAZ, KIF22, ABCC6P2, SCNN1B,
USP31, MAPK3, GDPD3, YPEL3, TBX6, PPP4C, ERI2, ACSM3, PAGR1, MVP, CDIPTOSP, CDIPT, SEZ6L2, ASPHD1, KCTD13, HS3ST2, CACNG3, SNX29P1, ARL6IP1, NFATC2IP, RRN3P2, MIR4517, ATXN2L, CD19, RABEP2,
SNORA30, FBRS, SRCAP, ACSM5, ZNF629, TNRC6A, SLC5A11, RNF40, CFAP119, PHKG2, XPO6, CLN3, APOBR, IL27, NUPR1, SGF29, SULT1A2, RPS15A, XYLT1, SBK1, SULT1A1, SMG1, C16orf82, SCNN1G, OTOA,
GPR139, MIR484, NDE1, ABCC1, SPNS1, LAT, PDZD9, UQCRC2, TANC2, CDR2, ACSM1, ZNF688, ZNF689, ZNF764, ZNF785, KNOP1, CCP110, VPS35L, KHDRBS3, ACSM2A, HS3ST4, GDE1, TMC5, GPRC5B, MARF1,
CEP20, ACSM2B, TBC1D10B, NOMO1, SH2B1, LOC100289092, ATP2A1, MOSMO, VWA3A, EEF2K, SEPHS2, DCTPP1, CLEC19A, IQCK, PRKCB, TMC7, COQ7, ITPRIPL2, RRN3P1, SYT17, SEPTIN1, ZNF771, MYL11, MPV17L, ZNF747,
ZNF768, KATNIP, ZNF48, ABCC6, PRR14, BMERB1, MIR4518, ITGAL, MYH11, TBC1D3B, POLR3E, NOMO2, SULT1A4, LOC613038, LOC606724, SULT1A3, SLX1B-SULT1A4, SLX1A-SULT1A3, BOLA2, BOLA2B, LOC388242, SLX1A, SLX1B, MPV17L2, RAB3A,
IFI30, PIK3R2, PDE4C, MAST3, PKD1P1, LOC729966, IQCN, MIR3188, JUND, IL12RB1, SMG1P2, ABCC6P1, WFDC8, WFDC6, EPPIN-WFDC6, EPPIN, SPINT3, ZNF714, TMEM59L, KLHL26, REX1BD, CRLF1, ZNF626, LSM4, WFDC3,
DNTTIP1, UBE2C, ZSWIM1, NEURL2, SPATA25, TNNC2, WFDC9, WFDC11, WFDC10A, ZSWIM3, PCIF1, CTSA, PLTP, ACOT8, SNX21, WFDC10B, WFDC13, ZNF430, ZNF85, COL22A1, WFDC2, SLC5A5, KCNN1, ARRDC2, SNORA68,
RPL18A, MIR3189, UBA52, FKBP8, ZNF431, COMP, CRTC1, LRRC25, SSBP4, ISYNA1, NWD1, TMEM38A, CCDC124, SYS1-DBNDD2, DBNDD2, SYS1, TP53TG5, PIGT, MAP1S, FCHO1, HAUS8, SLC35H1, CDH22, MMP9, RRN3P3,
NPIPB5, SMG1P1, CD40, GDF15, ZNF334, ZNF663P, OCSTAMP, MKRN7P, ELMO2, CYP2S1, ZNF493, ZNF429, LINC00664, ZNF708, ZNF738, KXD1, OTOAP1, SPINT4, SMIM7, NIBAN3, UNC13A, PGLS, COLGALT1, SLC13A3, ANO8,
GTPBP3, SLC27A1, TP53RK, SLC2A10, LOC641367, ZNF100, MATN4, RBPJL, SDC4, CHERP, CALR3, C19orf44, JAK3, INSL3, B3GNT3, MYO9B, F2RL3, SIN3B, ZNF335, ELL, PGPEP1, MVB12A, TMEM221, NXNL1, BST2,
PLVAP, MRPL34, DDA1, ANKLE1, ABHD8, FAM32A, SLC12A5, KLF2, CIB3, SLPI, NR2F6, OCEL1, USE1, USHBP1, BABAM1, GDF1, CERS1, UPF1, AP1M1, NCOA5, RNASE2CP, HSH2D, OR10H5, OR10H1, DDX49,
HOMER3, COPE, UCA1, EPS15L1, RAB8A, LINC00661, SLC35E1, SUGP2, GMIP, ATP13A1, LPAR2, CYP4F24P, CYP4F11, SLC25A42, OR10H4, CYP4F2, MIR3616, TPM4, ARMC6, LINC00905, NDUFA13, YJEFN3, CILP2, TSSK6, PBX4,
ZNF101, ZNF737, OR10H3, ZNF682, ZNF90, SAMD1, PRKACA, LOC113230, RLN3, LINC00663, TMEM161A, PDE4A, ZNF486, PALM3, ASF1B, IL27RA, BORCS8, MAU2, OR10H2, TM6SF2, SUGP1, NDUFB7, CPAMD8, HAPLN4, MIR639,
DNAJB1, TECR, MEF2B, BORCS8-MEF2B, NOMO3, CLEC17A

Low copy number (123):
- MYO1H (myosin IH)
- STAT4 (signal transducer and activator of transcription 4)
- ANXA10 (annexin A10)
- SH3GL1P2 (SH3 domain containing GRB2 like 1, endophilin A2 pseudogene 2)
- LRRC37BP1 (leucine rich repeat containing 37B pseudogene 1)
- MACF1 (microtubule actin crosslinking factor 1)
- KRT17P5 (keratin 17 pseudogene 5)
- OTOF (otoferlin)
- FBXW10B (F-box and WD repeat domain containing 10B)
- MGC16025
- CLCA4 (chloride channel accessory 4)
- HLA-DQA1 (major histocompatibility complex, class II, DQ alpha 1)
- HCN2 (hyperpolarization activated cyclic nucleotide gated potassium and sodium channel 2)
- POLRMT (RNA polymerase mitochondrial)
- BSG (basigin (Ok blood group))
- FGF22 (fibroblast growth factor 22)
- RNF126 (ring finger protein 126)
- LOC100132352
- CLIC5 (CLIC family member 5)
- GZMM (granzyme M)
- CDC34 (cell division cycle 34, ubiquitin conjugating enzyme)
- TPGS1 (tubulin polyglutamylase complex subunit 1)
- CIMAP1D (CIMAP1 family member D)
- MADCAM1 (mucosal vascular addressin cell adhesion molecule 1)
- DYNC2H1 (dynein cytoplasmic 2 heavy chain 1)
- PUS7 (pseudouridine synthase 7)
- DENND1A (DENN domain containing 1A)
- MYO16 (myosin XVI)
- PRSS57 (serine protease 57)
- C2CD4C (C2 calcium dependent domain containing 4C)
- RAB6B (RAB6B, member RAS oncogene family)
- FSTL3 (follistatin like 3)
- ADD2 (adducin 2)
- FGF14 (fibroblast growth factor 14)
- PLPP2 (phospholipid phosphatase 2)
- SPMAP2 (sperm microtubule associated protein 2)
- RAB9BP1 (RAB9B, member RAS oncogene family pseudogene 1)
- MIER2 (MIER family member 2)
- MIR3186 (microRNA 3186)
- MIR4740 (microRNA 4740)
- IL1RAPL2 (interleukin 1 receptor accessory protein like 2)
- FAAP100 (FA core complex associated protein 100)
- TMEM105 (TMEM105 long non-coding RNA)
- LINC00482 (long independently transcribed non-coding RNA 482)
- BAHCC1 (BAH domain and coiled-coil containing 1)
- QTMAN (queuosine-tRNA mannosyltransferase)
- BCYRN1 (brain cytoplasmic RNA 1)
- EXOC4 (exocyst complex component 4)
- FSCN2 (fascin actin-bundling protein 2, retinal)
- ACTG1 (actin gamma 1)
- CHMP6 (charged multivesicular body protein 6)
- BAIAP2-DT (BAIAP2 divergent transcript)
- EIF4A3 (eukaryotic translation initiation factor 4A3)
- CBX4 (chromobox 4)
- CCDC40 (coiled-coil domain 40 molecular ruler complex subunit)
- ENPP7 (ectonucleotide pyrophosphatase/phosphodiesterase 7)
- MIR4739 (microRNA 4739)
- SHC2 (SHC adaptor protein 2)
- PHF20L1 (PHD finger protein 20 like 1)
- SGSH (N-sulfoglucosamine sulfohydrolase)
- GAA (alpha glucosidase)
- CARD14 (caspase recruitment domain family member 14)
- CBX8 (chromobox 8)
- NDUFAF8 (NADH:ubiquinone oxidoreductase complex assembly factor 8)
- TEPSIN (TEPSIN adaptor related protein complex 4 accessory protein)
- MIR1250 (microRNA 1250)
- MIR338 (microRNA 338)
- MIR657 (microRNA 657)
- MIR3065 (microRNA 3065)
- CCDC137 (coiled-coil domain containing 137)
- PDE6G (phosphodiesterase 6G)
- OXLD1 (oxidoreductase like domain containing 1)
- TSPAN10 (tetraspanin 10)
- NPLOC4 (NPL4 homolog, ubiquitin recognition factor)
- MIR4730 (microRNA 4730)
- ENDOV (endonuclease V)
- SLC26A11 (solute carrier family 26 member 11)
- CBX2 (chromobox 2)
- CEP131 (centrosomal protein 131)
- ARL16 (ARF like GTPase 16)
- PVALEF (parvalbumin like EF-hand containing)
- NPTX1 (neuronal pentraxin 1)
- LOC100294362
- GCGR (glucagon receptor)
- PPP1R27 (protein phosphatase 1 regulatory subunit 27)
- P4HB (prolyl 4-hydroxylase subunit beta)
- MCRIP1 (MAPK regulated corepressor interacting protein 1)
- SLC25A10 (solute carrier family 25 member 10)
- MRPL12 (mitochondrial ribosomal protein L12)
- HGS (hepatocyte growth factor-regulated tyrosine kinase substrate)
- ATF6 (activating transcription factor 6)
- ARHGAP22 (Rho GTPase activating protein 22)
- SLC38A10 (solute carrier family 38 member 10)
- ALYREF (Aly/REF export factor)
- ARHGDIA (Rho GDP dissociation inhibitor alpha)
- ANAPC11 (anaphase promoting complex subunit 11)
- MAP3K15 (mitogen-activated protein kinase kinase kinase 15)
- SOX5 (SRY-box transcription factor 5)
- MAFG (MAF bZIP transcription factor G)
- MAFG-AS1 (MAFG antisense RNA 1)
- SIRT7 (sirtuin 7)
- PYCR1 (pyrroline-5-carboxylate reductase 1)
- NPB (neuropeptide B)
- PCYT2 (phosphate cytidylyltransferase 2, ethanolamine)
- MYADML2 (myeloid associated differentiation marker like 2)
- CYP4F12 (cytochrome P450 family 4 subfamily F member 12)
- ARB2A (ARB2 cotranscriptional regulator A)
- NOTUM (notum, palmitoleoyl-protein carboxylesterase)
- RNF213 (ring finger protein 213)
- STRA13
- ASPSCR1 (ASPSCR1 tether for SLC2A4, UBX domain containing)
- DUS1L (dihydrouridine synthase 1 like)
- RAC3 (Rac family small GTPase 3)
- DCXR (dicarbonyl and L-xylulose reductase)
- GPS1 (G protein pathway suppressor 1)
- LRRC45 (leucine rich repeat containing 45)
- FASN (fatty acid synthase)
- CD7 (CD7 molecule)
- TEX19 (testis expressed 19)
- UTS2R (urotensin 2 receptor)
- GABRB3 (gamma-aminobutyric acid type A receptor subunit beta3)
- RFNG (RFNG O-fucosylpeptide 3-beta-N-acetylglucosaminyltransferase)
- SLC16A3 (solute carrier family 16 member 3)
